Gene list: 16862118-Figure2
Species: Homo sapiens
Database: Harmonizome dataset GeneSigDB Published Gene Signatures
Study: PMID:16862118
Link: http://genesigdb.org/genesigdb/signaturedetail.jsp?signatureId=16862118-Figure2
Set type: PubMedID
Association: gene-PubMedID associations by PubMedID of publication reporting gene signature
Measurement: association by data aggregation

Genes (27):
- LASP1 (LIM and SH3 protein 1)
- FLOT1 (flotillin 1)
- ARHGAP4 (Rho GTPase activating protein 4)
- LST1 (leukocyte specific transcript 1)
- CDKN1C (cyclin dependent kinase inhibitor 1C)
- MYLK (myosin light chain kinase)
- ENTPD1 (ectonucleoside triphosphate diphosphohydrolase 1)
- STAT1 (signal transducer and activator of transcription 1)
- PPP2R5C (protein phosphatase 2 regulatory subunit B'gamma)
- CD44 (CD44 molecule (IN blood group))
- PADI4 (peptidyl arginine deiminase 4)
- LCP2 (lymphocyte cytosolic protein 2)
- RNF14 (ring finger protein 14)
- NR5A1 (nuclear receptor subfamily 5 group A member 1)
- EBI3 (Epstein-Barr virus induced 3)
- DGKA (diacylglycerol kinase alpha)
- MYADM (myeloid associated differentiation marker)
- ITGB5 (integrin subunit beta 5)
- NBEAL2 (neurobeachin like 2)
- CAPNS1 (calpain small subunit 1)
- PBXIP1 (PBX homeobox interacting protein 1)
- HOXA3 (homeobox A3)
- STK10 (serine/threonine kinase 10)
- SLC66A3 (solute carrier family 66 member 3)
- COL4A1 (collagen type IV alpha 1 chain)
- RUNX2 (RUNX family transcription factor 2)
- CDKN2D (cyclin dependent kinase inhibitor 2D)
